Gene set: PMC7322352 F4
Species: Homo sapiens
Database: Enrichr library PFOCR Pathways 2023
Study: PMC7322352
Set type: genes read from a pathway figure of a published paper
Resource: https://pfocr.wikipathways.org/

Genes (18):
GRB2, CD14, FAS, ECSIT, TNF, TRAF2, MAX, GCK, NF1, DAXX, RAF1, FLNA, ATF2, NLK, MAK, MPL, TRADD, SRF
